Gene list: nfe2l2
Species: Homo sapiens
Database: Harmonizome dataset GeneRIF Biological Term Annotations
Description: nuclear factor, erythroid 2-like 2. This gene encodes a transcription factor which is a member of a small family of basic leucine zipper (bZIP) proteins. The encoded transcription factor regulates genes which contain antioxidant response elements (ARE) in their promoters; many of these genes encode proteins involved in response to injury and inflammation which includes the production of free radicals. Multiple transcript variants encoding different isoforms have been found for this gene. [provided by RefSeq, Jan 2012] (NCBI Entrez Gene Database, 4780)
Set type: biological term
Association: gene-biological term associations from literature-supported statements describing functions of genes
Measurement: association by literature curation

Genes (11):
BTG2, CREBBP, KEAP1, KMT2D, NFE2L2, NQO1, PIK3CA, PTEN, RB1, TP53, UCP1
